punctate palmoplantar keratoderma
Rattus norvegicus, Rat Genome Database disease ontology annotations

A palmoplantar keratosis characterized by keratoses with a raindrop pattern on the palmoplantar surface, skin lesions which may involve the whole of the palmoplantar surface, or may be more restricted in their distribution.

Identifier: DOID:0060361
Synonyms: punctate palmoplantar hyperkeratosis
Parent terms: is a palmoplantar keratosis
Child terms with annotated genes: punctate palmoplantar keratoderma type I (1)
Evidence codes: ISO sequence orthology

Genes annotated directly (1):
- Aagab (alpha- and gamma-adaptin binding protein): ISO from ClinVar PMID:23448244
